# FYPO:0010010

Organism: Schizosaccharomyces pombe
Source: PomBase single-locus phenotype annotations

Genes whose perturbation gives this phenotype (1):
- pat1 (serine/threonine protein kinase Ran1/Pat1): pat1-NES (fusion_or_chimera, Not assayed or wild type, microscopy) PMID:41298081

Identifier: FYPO:0010010
